Gene set: hsa-miR-502-5p
Species: Homo sapiens
Database: Harmonizome dataset TargetScan Predicted Conserved microRNA Targets
Link: http://www.targetscan.org/cgi-bin/targetscan/vert_70/targetscan.cgi?mirg=hsa-miR-502-5p
Set type: microRNA
Association: target gene-microRNA associations predicted using conserved miRNA seed sequences
Measurement: association by computational motif search

Genes (217):
CDKN1B, PABPC1, DONSON, MACROD2, ACO2, SVOP, SEMA6A, RAB1B, ANKZF1, FLRT1, AP2B1, ECSCR, MTMR6, MVB12B, ZDHHC20, GNB1, SRPK2, PRDM6, CADM4, GRAP2, WNK4, TMEM192, DIS3, PPP2R3A, CAD,
ANKRD45, GMPR2, GYPC, BACH2, EXTL2, RMP64, DLST, PPP4R3B, KRT32, FIGN, NCOR2, DNAJC3, CTLA4, LBH, AICDA, PPP1R3C, EAF1, PTCH1, PAK6, PIK3CG, ERLIN2, AKAP3, TOB1, AFG2A, GABRB2,
WIPF2, CLCN5, HNRNPA2B1, ST8SIA1, YTHDF3, DHODH, ARL4A, LRP6, SYT4, PIPOX, TFE3, EPHA4, ZC3H12C, SMIM21, KRT34, KDM2A, KRT31, MPZL1, TNFRSF8, DAPK1, IGF1R, RRP1B, MAP2K4, EIF4G2, MTFMT,
AAK1, SLC41A1, RPRD2, CHST15, MCCC2, DOT1L, CEP70, RBM3, ING5, XPR1, MMP8, SGPL1, MAPK8IP2, SGCD, DIO2, PLP1, RREB1, PPARGC1B, BAHD1, NEO1, TGFBR2, LDLRAD4, KLHL3, UBXN4, DESI2,
VGLL2, ADCY5, SNX1, LIMD2, RBBP5, BCL11A, CLIP4, GFOD1, INO80D, RBMS2, SAR1A, VTI1A, BAZ2B, TRAM2, PAFAH1B2, FOXO1, RBPJ, CELF4, RIMS4, SPRING1, AMER1, HOXA11, CCT7, CSMD2, ARRB1,
KLF4, SIKE1, ZBTB21, MGA, MED29, MED1, RHEBL1, SIN3A, CHST2, TRMT10B, RAF1, TOR1A, ITSN1, PAX6, ETS1, ELAVL3, MEX3C, HNRNPUL2, FOXN1, FAM169A, CYTH1, TMEM237, GPR12, COBL, CDK6,
JAM3, KMT2C, ARFGEF3, ERAP1, MCMBP, CUX1, RLIM, SLAIN2, FBXO41, CDC27, SCNN1A, DPAGT1, POU4F1, ANKRD12, DLGAP2, NEUROD2, SSR1, AGPS, ITGA10, C11orf86, SHB, SETBP1, CUL5, CC2D1B, TANC2,
ABAT, TNFAIP8L2-SCNM1, SCNM1, ARCN1, MAP1A, FAT2, MSRB3, PHIP, FHIP2B, NR2F2, GOSR1, NPR3, DNAJC16, NRAS, RASSF3, TAOK1, PRTG, DPP6, HYCC2, S1PR2, TCF4, FAM120C, KLF12, DIAPH1, SRGAP3,
HNRNPA3, RIMBP2, SLC9A6, KMT2D, HIPK2, METTL8, PHC3, ZNRF1, CHST11, PTPN14, TSHZ2, LSAMP, NACC2, SLC39A9, CBX5, PTPRT, MTMR3
